microRNA set: Timp1
Species: Mus musculus
Database: miEAA, miRTarBase mature

microRNAs (1):
- mmu-miR-17-5p
